L-phenylalanine catabolic process
Aspergillus nidulans FGSC A4, Gene Ontology annotations

The chemical reactions and pathways resulting in the breakdown of L-phenylalanine.

Identifier: GO:0006559
Synonyms: L-phenylalanine breakdown; L-phenylalanine catabolism; L-phenylalanine degradation
Parent terms: is a amino acid catabolic process; is a aromatic amino acid catabolic process; is a proteinogenic amino acid catabolic process
Aspect: biological process
Evidence codes: IBA biological aspect of ancestor; IDA direct assay; IEA electronic annotation; IMP mutant phenotype

Genes annotated directly (7):
- ANIA_00401 (uncharacterized protein): involved in, IBA
- ANIA_01899 (protein hpdA): involved in, IEA
- hmgA (homogentisate 1,2-dioxygenase hmgA): involved in, IBA; IEA | acts upstream of or within, IMP PMID:7673153
- ANIA_06075 (uncharacterized protein): involved in, IEA
- maiA (maleylacetoacetate isomerase maiA): involved in, IBA; IEA | acts upstream of or within, IDA PMID:9417084; IMP PMID:9417084
- fahA (protein fahA): involved in, IBA; IEA | acts upstream of or within, IDA PMID:9417084; IMP PMID:7568087; IMP PMID:9417084
- ANIA_03897 (aromatic amino acid ammonia-lyase): involved in, IEA

Genes annotated directly: involved in, IBA; IEA (5):
- ANIA_06390 (putative homogentisate 1,2-dioxygenase)
- ANIA_08108 (fumarylacetoacetate hydrolase family protein)
- ANIA_01809 (uncharacterized protein)
- ANIA_04012 (uncharacterized protein)
- ANIA_00477 (uncharacterized protein)
